Organism: Homo sapiens
Source: Enrichr library Rare Diseases GeneRIF ARCHS4 Predictions
Set type: genes associated with a disease
Resource: https://www.ncbi.nlm.nih.gov/gene/about-generif

Genes (200):
ABL1, ACAP3, ACIN1, ADCY6, AGPAT3, AKT1, ALDH4A1, ANAPC2, ANKRD52, ANXA6, AP3D1, APH1A, ARFGAP1, ARHGEF10L, ARHGEF11, ARHGEF17, ASXL1, ATN1, ATP1A1, ATRN, ATXN2L, ATXN7L3, B4GALNT4, BAG6, BCAR1,
BTBD2, CARM1, CCAR2, CD81, CDC42BPB, CHD4, CHMP4B, CHPF, CIC, CLPTM1, CMTR1, CNOT3, COL18A1, CPSF1, CPSF7, DAB2IP, DAG1, DDX17, DLST, DNAJB2, DNM2, DOT1L, DVL3, ERF, EXOC7,
FAM168B, FBRS, FBXL19, FKBP10, FOXP4, FSCN1, FUS, GAA, GAK, GANAB, GBF1, GCN1, GLUD1, GNB1, GNB2, GPR107, GRINA, GTF3C1, HDLBP, HELZ2, HNRNPUL1, HNRNPUL2, HS6ST1, HTT, ILF3,
INF2, INHBB, INPPL1, INTS1, ISY1-RAB43, KDM5C, KHNYN, KHSRP, LAMB2, LENG8, LLGL1, LRP1, LRP5, LSS, LZTS2, MAPK8IP3, MAPKAPK2, MEGF8, MGAT4B, MINK1, MLLT1, MLLT6, MMP15, MOGS, MOV10,
MTA1, MTSS2, NACC1, NCOR2, NDST1, NECTIN2, NELFB, NEURL4, NFE2L1, NID1, NOMO1, NOMO2, NOP9, NUCB1, NUMA1, OAS3, OBSL1, OGFR, P4HB, PBX2, PCNX3, PFKL, PHRF1, PIP5K1C, PLEKHM2,
PLXNB1, PLXNB2, POFUT2, PPP1R12C, PPP6R2, PRKCSH, PRR12, PRRC2A, PRRC2B, PTBP1, PTK7, PTMS, PTPA, PTPN23, PTPRS, RAD23B, RALGDS, REXO1, RP11-958N24.1, RRBP1, RUSF1, SBF1, SCAF1, SCRIB, SDF4,
SEC16A, SEC61A1, SELENON, SEMA4G, SEPTIN9, SERPINH1, SF1, SH3GLB2, SIN3B, SKI, SLC12A4, SLC39A7, SLC4A2, SLC6A8, SMARCD1, SMG5, SNRNP70, SPTAN1, SRC, SREBF2, SRRM2, STRN4, SUPT6H, SYMPK, SYNGAP1,
SZRD1, TAF1C, TAOK2, TBC1D9B, TM9SF4, TMEM259, TMEM63B, TMEM94, TNFRSF10B, TNPO2, TRIM28, TRRAP, TSPAN9, TTYH3, U2AF2, UBA1, UBE2Z, UPF1, VAV2, WDR6, ZC3H7B, ZDHHC5, ZMIZ2, ZNF358, ZSWIM8

Gene list: Thanatophoric dysplasia type 1
